SC-100753 (GMEB1)
Homo sapiens, Harmonizome dataset NURSA Protein Complexes

Set type: protein complex
Association: protein-protein complex associations by identification of protein in complex recovered using IP-MS
Measurement: protein complex by immuno-precipitation followed by mass spectrometry

Genes (57):
ACTG2, ALDH3A2, AP4M1, ARHGAP26, ASCC2, CEP162, CLTC, CRBN, DBF4B, DCD, DIAPH2, DSG1, EEF1A1, EEF1A2, EEF1G, EIF3C, FLNA, GMEB1, GMEB2, HNRNPU, HSPA1B, HSPA1L, HSPA2, HSPA5, HSPA6,
HSPA8, HSPB1, IRS1, ITIH2, KLRB1, LMNA, LYZ, MEN1, NPM1, NUCLEOLIN, PABIR1, PDE3B, PLPPR4, RBBP7, RPL11, RPL36, RPL7, RUVBL2, SEPTIN9, SF3B4, SNRPD3, TBC1D20, TBC1D9, TMTC3, TOP1,
TRIM33, TUBA1C, TUBA3E, TUBB, TUBB2A, TUBB4B, TUBB6
